Gene list: FOXJ2
Species: Mus musculus
Database: Enrichr library JASPAR PWM Mouse 2025
Set type: genes with a predicted binding motif of a transcription factor near the promoter
Resource: https://jaspar.elixir.no/

Genes (2499):
Prpf18 Rspo3 Arid1b Erfe Apol7a Slc9a7 Lims2 Srp9 Or6c6 Or6b3 Mageb18 Percc1 H2BC5 C1ra Eqtn Pml Or2ag2 Tmem147 TAS2R13 ZNF724 Dppa4 Or6c1 Kif27 Wdsub1 Kif20a
Tigd2 Tm2d3 Exosc9 Eif4enif1 Ndufa9 OR8H3 Slc3a1 Acsm1 Wdr77 Or10a2 Unc93b1 Ppil2 Shoc1 Calhm3 Cpa4 Gsdmc Ttc32 Prok1 Ralgapa1 Spata18 HLA-DQB2 Cyb5d2 Mims1 OR5F1 Nxpe2
Anapc15 Ung Polm Bola3 Tafa1 Dach2 Polk Pcdhga4 Cldnd2 Cr2 Syngr1 Hsd17b14 Frat1 Nbr1 Ccdc188 Iscu Tas2r142-ps5 Mms19 Or9a2 Nup160 H2al3 Lipk Adprm Casp12 Dcp2
Ppt1 Cers1 Klhl7 Cpsf4 Tm4sf19 Rnasel Naaa Grin2d Rsbn1l Tars2 Bmp3 Aldh4a1 Mtor Slc45a1 Or5m9 Rnf212b Snx19 Stk4 Fam240b BUB1B-PAK6 Psma2 Suds3 Mapk14 Cep162 Zfp42
Ttk Ctxnd2 Pikfyve Chia1 Cnot6 Mcl1 KRTAP4-5 Nras Pcmtd1 Or2h1 Cyp2r1 Or2a5 Kdm8 Tspyl4 Rbm4b Mbd4 Nopchap1 Sars2 Srsf1 CKMT1B Gtf3c5 Mc3r Slc51b Sf3a3 Gprasp3
Ube2v2 Marchf7 Gpam Spink14 Cxcr5 OR4A16 Ugt1a6a Ercc2 Msr1 Plcxd2 Fyn VN1R4 Tgfbrap1 Ift74 Traf3ip2 Mlc1 Drc11l Ocel1 Lman1 Slc11a1 Or8b4 Rbm15 Mrpl32 CLEC18C Pex19
Parp6 LPA Tgm3 Azin2 Itgav Mcm4 St13 Mak16 Prl Srek1ip1 ATP5MGL Fastkd5 Dkk1 Or9i1 Fshb Dstn Or4e1 Fcer1a Pcdha2 Rhbdf2 Rnaseh1 Trim52 Rtp4 Nup133 Habp4
Cd36 Hoxc6 Dnal1 Smim31 Plcd4 Spag6 Kcnk2 Frmpd2 Iho1 Mtif2 Omg Ccdc62 Adss2 Serinc3 Creb3l3 Rrs1 Aadacl4 Emg1 Or2a14 Slc9b1 Hao2 Ube3c Cog4 Rarb Ifna7
Dck Dzip1 Trnt1 Kctd19 Insig2 Mrps34 ZNF34 Zc4h2 Gdpd2 Blk Ccdc66 Zfp146 Meioc Hacl2 Scg2 Bpnt1 Tmem50a Rsbn1 Pcdha9 Rrh Erbin Usp53 Sppl2a Zfyve27 Or9g4
Fam177a Ing3 Usp25 OR7D4 Cand2 Snrnp70 Xrn1 Ces4a H2bc4 OR5P3 Foxi3 Mug2 Art4 Tas2r146-ps1 LOC112694756 Mrpl35 Idi2 Il18rap Eif4e2 Jkamp Cish Marchf5 P2ry13 Fmo4 Pcyt1a
SMIM10L2B Sirpb1a Armh2 Med29 Cd28 Pkd1l3 OR5T3 Nsun5 Tmem94 Sucla2 Mrpl55 Rab18 Or5d14 Pcdhga2 Pkd1l1 Wars2 Rpl29 Atp8a2 Pno1 Wdfy1 Bag4 Ccdc181 Syp Pglyrp3 Bcl2l15
Bfar Angptl3 Smpdl3a Slc48a1 Nup42 Depdc1a Dnajc11 Nme8 Proser3 Abca6 Nt5c3 Mei1 Tfec Gfap Ttpal Or13a1 CCL23 Tle2 Prodh2 Cep192 Gpr176 TAS2R40 Zscan26 Kifc1 Pcgf6
Tcf7l2 Hikeshi Med21 Lrch2 Fam114a2 M1ap Ccdc42 Samm50 Cpeb2 Or2b6 Pnpla3 Prr32 Tmem177 Gtf3a Ubd Tspo Champ1 Pecam1 Aqp4 Ube2d3 Dync2i2 Slitrk6 Tmppe Dhrs7 Rbis
Slc35f5 L3mbtl4 Zbtb33 Syngap1 Flt4 Telo2 Gdpd4 Rps19bp1 Klrc1 Prxl2c TP63 Galnt11 Phkg1 Lama4 Ptk2b Igip Numa1 Cwc22 Pla1a Kcna4 Dusp10 Olig3 Kntc1 Fgl1 Hsf2bp
H2bc13 Morn4 Atad5 Cldn10 DEFB116 Trpv5 Slc25a17 Rgs20 Itgb4 Raet1e Or52n4 Glo1 Erap1 Septin14 Ripk1 Mageb16 Cfap157 Or6c70 Rpe65 Brdt CLDN34 Tmx1 Pfdn6 OR5P2 PGAM4
Sphk1 Tmprss7 D630045J12Rik Pkd2l2 Rpusd2 Magix Phf11 Slc7a3 Or10ad1 Tnfsf10 Glipr1l1 Fkbp6 Rgs5 Acsl3 Arl14 Pls3 Nlrp3 Or4c15 Gpr87 Rnf122 Plppr5 Or52j3 Pcdhga1 Srms Glb1
Med24 Or10x1 Actr5 Slco2a1 Tslp Dnaaf10 Anxa10 Rergl Dntt Myo6 Chfr Ttc33 Acp6 Rhbdd3 SFTPA2 Plekhb2 Tmem260 Havcr1 Eps8 Rpf2 Mob1a OR2AJ1 Fgfr1op2 Tomm20l Ctsc
Heca Ercc5 Prorp Tecrl Myt1 Myo1e Nmi Lrrd1 Mgp Pik3c2g Ptger2 BOD1L1 Tlr2 Lzts1 Ubap2l Cfap44 Mrgprx1 Gpr34 Uprt Hesx1 Slc67a1 Ugt3a2 Cpa1 Ogfrl1 Rint1 Lrtm3
Mmd2 Flg2 Tcf15 Ptcd1 Pid1 Or52p1 Ear3 Clec10a Selenot Acbd5 Zzef1 Dnm1l Cubn Tmprss11d Ccdc154 OR8K5 Capzb Pcdhga9 Zbp1 Polr3e Usp44 ZNF121 Camk4 Sec22b Tesk1
Ripor3 Fsbp Gmps Degs1 Trem2 Gbp5 Dhrs7b Cstf2t Neil2 MBD3L5 Zfp608 Rnf24 Pinx1 Mmp3 Trim5 Mrpl13 Slc25a26 Foxd1 Tmem273 Ppy Aplnr Mynn Ccdc116 Tubgcp5 Ciroz
Efemp2 Atad1 Ccdc107 Gja8 Or1b1 Srpx2 Dynlt2b OR51V1 Eif2b2 Prpsap2 Pld3 Leng8 Chchd4 ZNF395 Eif4e Cbx1 Cfap206 Pcdhb7 Htr1a BOD1L2 Hopx Rab3il1 Actrt3 Pus10 Akr1e1
OR9H1 Ccnc Fam151b Yipf1 Scn2a Or4e2 Cd247 Or10c1 Tfb2m Chit1 Ggt5 Selenoi OR5L1 Sertad1 Tex13d Crisp2 Slc35a1 PRR23B SGO2 Larp4 Cdr2l Mapkap1 Or6c74 Stx18 Dars2
Gid8 Slco1c1 Commd10 Cdon Tnp1 Pgcka1 TUBA3C Brca1 Dhdh Agbl2 Irgm1 SLFN12L Fbxo48 Ccl20 Mapre2 Trmu Srp19 Krtdap Abhd14a Or4k15 Med12 Zcchc12 Fam3d Ddb2 Ndufa3
Artn Actc1 Pwwp3b OR2T5 Fgfr1 Tas1r1 Hmgcs1 Ank3 Gstm3 Pcbd2 Gipr Dsg1a Cfap126 Myl6b Tmem238l Gadl1 Tpst1 Tmed2 Smc4 Fam133b Miga1 Pcdhgb7 Aoc1 Rdh16 Pcdha10
Mrps2 Ndc80 Rerg Zfp202 Kctd1 Cacng3 Eno4 Tctn2 Cul5 Agxt Alg9 Thoc2 Cngb3 Epyc Anapc5 Lrch3 Tfpi2 Prkci Sema6d Tmem215 Snca Slc39a3 Top2a Mmp12 Trim55
Gpr156 Kyat3 Armc12 Il22ra2 Ccdc200 Akirin2 Or4k2 Il11ra1 Nek3 Zfand1 Mrpl57 Ppp6r2 Srl PPAN-P2RY11 Wee2 Fpr2 Ddo Cntln Drp2 Mmgt1 DEFB107A Cox11 Grin3b Zmym1 Ccdc201
Slc2a9 Cav1 Catspere1 Dnase2a Drosha Asb14 Hspb1 Ssbp1 Slc22a13 A3galt2 Crygs Retnlb Ppef1 Tc2n Rab2a Milr1 Gng10 Teddm1a Sesn3 Slc25a27 Cd300lf Wdr43 Cacna2d3 Pcdhb16 Nupr1
Nfat5 FPGT-TNNI3K Kbtbd8 Ptprq S100a9 Mkrn2 Chaf1b Glipr1l2 Ccdc150 Serpina9 Nanog Gtpbp10 Dusp6 Elmo2 Mpp4 Ros1 Mrm3 Cfap74 Ebag9 Metrn Adamts20 Rpf1 Akr1d1 Adgrf5 Tsks
Kdm5b Gpr52 Rab38 Smim26 Faim Ido1 Vwa5b2 Chchd1 Trim43b Rptn Dppa3 Cdc45 Ccdc170 Gper1 Grid2ip Mt3 Scrn2 Taf4b Cox5a Fndc7 Espl1 Plxna2 Eif3l Rnase10 Mthfd1
Ildr2 Mustn1 KRTAP10-11 Epgn Yes1 Slc33a2 P2ry6 Tgm4 Ndufs4 TAS2R4 Trim13 Or51l1 OR4X2 Igsf8 Ccdc3 Pdia3 ZNF233 Dync2li1 Cfi TAAR8 Gabarapl1 Naa35 Pias3 OR1I1 Zbtb20
Hnrnpf Zc3h3 Thrap3 Slc38a6 Golph3l Ccdc73 Srfbp1 Nudt21 Slc19a1 Rab1a DNAH7 Herc1 Kif24 St7l Or4c11 Xirp1 Grk2 Gps2 Lsm1 Rora Nme6 Or5k3 Agtpbp1 Klb Or8d4
OR14C36 Cnn1 Mageb6-ps Gpr143 Sting1 Smim8 Kdm1a Mprip Clec2d Rtl8c Hmgxb4 Zbtb7a Pon2 Spmip9 Mpzl3 Pygb Msantd2 Or4f17 Asb12 Ikzf2 Pde4c SERPINB3 Ripk2 Spam1 Or6y1
Kif4-ps Fam170b Per3 Trim56 Senp2 Pyroxd1 Gxylt2 Smg5 Nup43 DEFB105B Osr2 Rnd2 Leap2 ZNF345 Anks4b Odf2l Hltf Cbx7 Pgm3 Klrd1 KRTAP4-12 Scn3a Dnajc5g Nbdy Zcwpw2
Rbm7 Bltp3b Or56a4 Tada1 Dhtkd1 ZNF475 Gtf3c6 Eya1 Fcer2a Sufu Ppp1r10 Fastkd2 Lrr1 Miga2 Sec24c Slc38a11 Lpin2 Plb1 Cops2 Ptk6 Cd59a Znhit3 Myh3 Gpx1 Tceanc
Szt2 Coq4 TRIM6-TRIM34 Capn3 Pcbd1 Kctd14 Nudt9 Mms22l Rhog Nfkbiz Magohb Prr5l Lsmem1 Cd300lg Eif4g1 Gbp2 Map4k5 Phgdh Nusap1 St6galnac1 Cda Vwa5a Nudc Borcs5 Malrd1
Tmprss15 Nuak1 Ebf2 Cdh19 Stx11 Col5a2 Rgs3 E2f7 Brip1 Hebp1 Rai2 Vsig2 Ryk Clrn1 Spata6 Upk3b Arhgef12 Cdca8 Or56a3 Dmrt3 Daw1 Accsl MAGEC3 Ndn HCAR3
Rpap3 Trim23 Epsti1 Serpinb6a Slc5a12 Dzank1 Nfs1 Pdcl2 Tomm34 Clrn2 H1f3 Svs3a Pclaf Unc45b Prkaa1 Lpin3 Pcdha1 Elapor2 Ifit1bl2 Slc26a8 Pnldc1 Cetn3 Fabp6 Cd1d1 Pfdn4
Fam237a Psmc3 Hint1 Acta2 Rexo1 Antxrl Csgalnact2 Hoxa6 Mbtps1 Glmn Fam216b Pla2g2a Fbxo47 Taf9 Mbd3l1 Gzmb Or8d1 Gtf2f2 Med8 Klf4 Boc Fam3a Mgmt Xcl1 Rapgef5
Nubp2 Rspo4 Chd1 Or8i2 Tmem140 Smc5 Lrrc46 Zbtb16 Vps33b Dnph1 Rmc1 Brms1l Mterf2 Rubcnl Dot1l Cul4b ZNF845 SLCO1A2 Ubr3 Or2w1 Zc2hc1a Cab39l Hus1 OR2T7 Cdh23
Prkcsh Gp6 Pcdhga5 Or8d2 Morc1 Msx2 Nlrp10 Mdfic2 Or8k3 Eif3a Stx19 Vsig4 Acad8 Zfp428 Magea10 Sult2a1 Tmf1 SIAH1 Usp4 Sumf1 Angel1 Cldn25 TNFRSF10D Or4k1 Cpsf6
Lep Wdcp Ccp110 Or8b3 Fam50b Vbp1 Ptpn3 Eif4a3 Tm7sf3 Adam2 Becn2 Mfn1 Sycp3 Runx1 Stt3a Pou2af1 Mbip Cdk14 Wscd2 Dbr1 Cadm1 Or51q1 Gskip Trpc7 Samsn1
Pcdh17 Anxa1 Mrpl34 Ccr3 Mrpl44 Cmc1 UBE2L5 Nanos2 Hnmt Zdhhc19 CES2 Or1n1 CCL21 Slc6a5 Ccl27a Or10d3 Plekhf1 Or6c75 Itch Krtap3-3 Irf2bp1 Rbm47 Slc24a4 Pdhx Pxk
Pear1 Tm4sf4 Ibsp Msantd5 Tmem128 Casd1 Pgbd5 Pnkd Polr1a Nsd3 Mogat2 Or5d18 Fign Tor4a Mat2b Gast Polr1b Atg2a Ttc5 Zfp541 Smim17 Rtl3 Vps72 Fanci Fyb2
Acad9 Akt1s1 Poc5 Plscr4 CYP4F2 Retreg2 Hint3 Mogs Ccnyl1 Oprm1 Gimap6 Gm14569 Or10g6 Tfap2d OR2AK2 RNASE7 Bcl11b Actbl2 Zfp260 Foxl1 OR5K4 Mtfr1 RBMY1D Sco1 Eps15
Rcbtb1 P2ry14 Trappc13 Taf1b Bcl2l11 Glrb Pglyrp2 Pfkfb2 Odad2 Ctse Slc35b2 Tpte Nlrp14 Or10a3 Fzr1 Odad3 Metrnl Mfap5 Gen1 Cacnb2 Fra10ac1 Lrp1b Gtsf1l Adh7 Or10q1
Klhdc8b Nkx2-3 Higd1c Zfp775 Wdr24 Selenbp1 Or6n2 Trim61 Pdcd7 Mboat1 Caml SPDYE21 Romo1 Or52a5 Gsap Tmem131 Pcdhga7 Pef1 Elovl6 Ccng2 Magel2 Atad3a Or6k6 OR5M1 Ubl4a
Or10p1 St8sia4 Gys2 Hnrnpc Plet1 Wdr46 Mob1b Serpinb9 Stk24 Rbm38 Trmt11 Cd79a C1s1 Tet1 Glod4 Eya3 Nutf2 Mthfd2 Or4c12 Spata31g1 Selenok Gprc5d SLC60A2 Itk Egr1
Pde6a Pot1a Tcim Lrrtm3 Ska3 Poldip3 Ube2a Ddx19b Klk12 Or1d2 Evi2b Sparcl1 DEFB128 Wrn Or5d3 Or56b1 PRAMEF7 SPATA31F1 Ssr2 Jakmip3 Tlr6 Lgals3 Snrpd2 Mpg Scml2
Rpl35 Atoh7 Gca Bdkrb2 Spmip11 Trpc5 Lyrm4 Slc25a18 Ldlr Colec12 Setdb2 Or8b12 Gap43 Map2k2 Rnf26 Capza2 Rxfp1 Mphosph6 Stn1 Ttc29 Grn Cylc2 Cwc27 Tmem167 Cpa6
Serpind1 Liat1 TAS2R14 Lpar6 Get1 Zfyve19 Slc12a9 Mcat Bub1b Slpi Ces1g Inpp4a Irak1bp1 Spmip2 Ppargc1a H2ac4 Mfsd6l Prx Adgrv1 Ambra1 Slco4c1 Elk4 Mturn Rnase6 Tmem81
Ankrd44 Arhgap28 Lrrc19 PPP1R2C Exosc4 Lnx1 Atp5mc2 Il7r Rph3a SLCO6A1 Ckap2 Nrdc F2rl2 Usp30 Ca9 Zfhx4 Aif1 Ercc3 B3galt2 Ccrl2 Epor Nnt Zfp516 Cenpl Oosp2
Krt39 Tnk1 Ca1 H2ac21 Fam3b Drd3 Best3 Or10s1 Spag16 Mindy4b-ps Bcl2l14 Ccdc180 SERPINA3 Oas1b LOC102724652 Mcoln1 Psmb2 Or4q3 Aspn Ezh1 Golga3 Rbm8a Phb2 Rbms2 Or51f1
ZNF444 Grb14 Phka1 OR12D3 Vgll3 Alyref Zfp30 Tgds Shprh Noazfp Txk Sap30bp Akr1c6 Trat1 Atp6v1f Lrp11 Colec10 Tufm Txnip Musk OR10H2 Bpifa1 Mtbp Cstf3 Pkig
Mrps18b Kti12 Ifi44 Prss2 Scoc Rsrp1 OR13C8 Cd80 Lrig3 DEFB136 Tent2 Prr11 Ddi1 Ankrd22 Acer2 Pan3 Gcdh Gmnn Slc25a38 ZNF266 Or8u3 Rrp1b Med15 Or10z1 SSX4B
Gne Ripply2 Zfp511 Utp25 Adgrf3 Golm2 Secisbp2l Slc45a3 Wdr70 OR5W2 Ntn4 Pard6g Ncbp1 Psmd14 Scn10a Or8k1 Nuf2 Clec9a CLEC4C Wdr18 Or4s2 Lyrm9 Tub Pcp4 Nmd3
Neurod4 Pzp2 Snd1 Cyb5b Ttc1 Eif4a2 Wdr44 Myb Llgl1 Trim26 Cdh20 SLFN11 Phtf2 Elp3 Svopl Cwc25 Mdfic Lrrtm4 Nr5a2 Fanca OR7E24 Lrrc25 Card6 Cstpp1 Uxs1
Dimt1 Uchl3 Emc7 Eml1 Npy Csnk2a2ip Ints6l Or56b2 Or2k2 Vsig1 Aknad1 Dnajc12 SLC35E2B Ska2 Ccdc70 Lgi4 Phb1 Dhrs7c Nipsnap3a Cep120 Akap7 Ap3m2 Arid5b Acp5 Iqcf6
Nkiras1 Vps4b Slc10a2 Tktl2 Rrp9 SERPINB1 Mtrf1 Kcna7 Pom121l12 Cmtm8 Abcd4 Zfp341 Scin Vapb Zbbx Isca1 Cpa2 Tbl3 Sult1e1 Serinc2 Zfp239 Sart3 Fam169a Xrcc4 Inhca
Orm2 Abhd14b Rgsl1 Ctla4 Gucy2f C1qtnf5 OPN1MW3 Rps6ka5 Or5as1 Tjap1 Kpna3 Ctso Vwa3b Cd53 ZNF605 Tsg101 Bola1 Or8a1 Larp7 Gtf2a1 Bbs1 Tiam1 Cirsr Rbm41 Ficd
Fabp1 Foxo1 Mrps35 Txlna Or6c76 Saxo1 Zfp212 Or5al1 Slf1 Znf83 Cnot6l Rfc4 Arpc1b Pik3r5 Bub1 OR10AG1 Idh1 Rexo5 Ndufaf1 Macc1 Otogl Ipmk Rfwd3 Sar1b Nms
ZNF429 Recql Lrrc66 Nedd4 Usp48 Smim10l1 Pakap Scrn3 Sptssa Brcc3 Rps9 OR5AC2 Thoc5 Ms4a2 Adck5 Yme1l1 Cnga4 Rgs18 Dph2 Nup50 SLC22A9 Mgam2-ps Avl9 Id4 Cenpw
Or13g1 Slc6a9 Tekt1 Slc34a2 Or9q2 Sass6 Cd83 Dnase2b RHOXF1 Iqck CLCA4 Trim60 Ift88 Hook3 Pi4k2b MS4A4E Rpl22l1 KRTAP13-3 Gbp4 Arhgef2 Apobec1 Polr3b Wls OR7A17 ZNF383
OR8G5 Mfap3 Socs6 Hoxd9 Csrp1 Med6 SLC9C2 Myct1 Gorasp2 Tmt1a Gpld1 Msto1 Ctss Zpld1 Hexa Il9 Vwa2 TGIF2LY Ptprz1 Iqcm Bcl2l2 Abtb1 Yju2 Crebzf Or4a47
Dthd1 OR2J2 Awat1 Asprv1 Or4l1 Lgi2 Dcaf17 Gng11 Slc35a5 CYP3A5 Ndp Ifi35 Adamts13 Heatr3 Rab33b Apof Rabif Apool Atg3 Hdgfl2 Slc25a19 Ermap Gipc3 Fbxw20 Styx
Agr2 Maml3 Rapgef2 Trmt5 Sos1 Pycr2 Actl6b Klf17 Cables1 Lgr4 Ddi2 Heatr5a Cntn6 Cdc5l Acot1 Cdkal1 Fam117b Pdzd2 Trp53rkb Elovl3 CTAG1B Il2 Snrnp27 CYP2A7 Pcdhga8
Mdga1 Tmprss11a Or6c65 Lamp5 Cacfd1 Pld2 ADH1B Gnl3l Suclg1 OR7G2 Cdc25c Pmpcb Rad17 Nlrp6 Or5b3 Kiss1 Klhdc3 Gpt2 Serpinb5 Cnst Xdh Qrfpr Smad4 OR14A2 Prnp
Abcb1b Pcyt1b Pde7b Zscan22 Ccdc198 Tbc1d15 Ap1m1 Txlnb Eci2 Grk5 Gcnt1 OR4C16 Cxcl3 Fchsd2 SPINK9 Jchain Phf20 Scpep1 Exoc2 Cenpp Kcns1 Dcn Pnpo Taar2 Smg9
Plch1 Errfi1 Tmem236 Defa6 Dmrta1 Cyp4b1 Micu1 Pbdc1 Polr1f Muc15 Spata19 Bbc3 Armc2 Pdcl3 Endod1 Klhl31 Fjx1 Gid4 Yif1b Casr Gabrg1 A1cf Rab23 Pkib Dpp8
Dcun1d4 Anxa9 Dgkk Ift80 Cep78 Rassf4 Mblac1 Marcks Elovl5 Fam174a RIMBP3C Pam16 Csde1 Phtf1 Dhx32 Slc5a9 Ttpa TAS2R10 Lama1 Ugcg Asb13 C1qtnf1 Taf1a Nek9 Znhit6
Nsun3 Zswim7 Ptpra Phkg2 Serpina7 Npy1r Rpl28 Ptrh2 Or6a2 Cbr1 Slk Fbxo17 Kcnh8 Ndufb8 Srp72 Mad1l1 Tax1bp1 Frmd4a Fhl2 Kyat1 Cmtm6 Naalad2 H4C15 SERPINA1 Mterf1a
Plppr1 Cntn5 Tbc1d9 Fgfr4 Gtf2e2 REG1B Coro1a Jrk Pogz Nans ERVFRD-1 Rplp1 Med23 Rpap2 Pcdhb9 Cnot7 Wdr62 Fmr1nb Exosc10 Sgk3 L1cam Tlr4 Taf10 Golt1a Timm17a
Tmem243 Il6 Gusb Drc1 Ccdc14 Snph Hyal3 Caln1 Spcs2 Heatr4 Rnf103 Elac1 Spcs3 Dnmt3b Ankrd37 Vhl Pla2g4c Adat1 Sycn Btaf1 Ftmt Akap4 Spag4 Ogfr Aldh3b2
Ccr8 Tmem161a Hdac10 Tie1 Aspscr1 Ifi44l Pgm1 Fcamr Kcnu1 Cox4i1 Plac8 Sh3d19 Pex26 Nvl Nrcam Coasy Adra1b Nampt Dipk1c Tmem232 Erbb2 Serinc1 Ndufb11 Rpl27a Slc17a3
Or5i1 Hscb Pgghg Mtfr2 Cox10 Or4c3 Cela3a Gbp6 Dnajc17 Tmem270 Ubxn4 Lancl2 Dusp4 Armc3 OR2AP1 Crebrf Psmb1 Mrpl16 Chmp1a Ly9 Sec24a Glra2 Or5c1 Kcnj15 Or10g9
Sae1 Tspan3 Rnf20 Bscl2 Recql5 Dnah8 Cyp27b1 Sun5 Pde1a Srrm2 FAM9B Tmem79 Tbccd1 Gstm1 SPIN2B Ttc8 Or9k2 Abcc9 Eif4e3 Cln6 Kctd18 Bpifa3 Ccdc39 CNTNAP3C Mdh1b
Chrna1 Klkb1 Strc Marchf8 Mrpl10 Ccdc32 Kdm2b Hectd3 Pcdhb5 Cplane2 Pcdhga10 Spink5 Rpl38 Myh14 Ttc19 Enam Slc29a1 Pparg Usp7 Pcdha11 Sycp2 Fam107b Sult1b1 Pcdhgb1 Gfpt1
DEFB113 KRTAP4-3 Samd9l Fbxl2 Mpc1l Mogat1 Usp14 Gimap4 MS4A6A Ubox5 Zfp385b Utp3 Bcl2a1a Dync2i1 Sccpdh Naa15 Cd209b Myadm Atl3 Gpatch3 Tmem268 Plscr1 Iba57 Sfmbt2 Slx9
Tlr1 Tesmin Pcdha5 Dgkb Polr2d Rhag Map9 Kctd4 Gnat2 Kera Ypel3 Tmem156 Arhgap29 Saa4 Gypc Or11h7 Rnmt Ttc14 Apbb1ip Bhmt Aebp2 Srarp Dtwd2 Dapk1 Liph
Nobox Pth2r Acsm3 Alkbh5 Lgi3 Vgll1 Dnah14 Rgmb Riox2 Rbbp9 Adam20 Cyp39a1 Hfe Hdhd3 Rp1l1 Mars1 Cd200r1 Cby1 Nlrp9b RHCE Bace1 Zfp628 Ascc1 Akr1b10 Pbk
Klrb1 Anxa11 Xpnpep3 Mov10l1 Afap1 Ang Ppp1r15b Pih1d2 Vrk1 Prss21 Scamp2 ZNF398 Arpc3 Pcdha8 Cfap263 Or1j4 Mtmr9 Ccdc89 Tecpr1 Csn1s1 Ifi211 Myh15 Hapln2 Fcho2 Galp
APOBEC3H OR52E6 Or2v1 Lrriq4 S100a3 Tent5d Trpm7 Atp2c2 Chst14 Cby3 Swt1 Ipcef1 Rcan1 Crat Cgrrf1 Alg12 Ugt1a7c Crisp3 Copa Dynlrb1 Tma16 Lingo4 Dido1 Pcdha4 Cox7a1
Rnf7 Srbd1 Gstk1 Otc OR56B4 Dnajc1 Spata16 Tmem126b Cav2 Ccdc172 Zbtb10 Tssk4 Lefty1 Ccndbp1 Ddx11 Btbd3 Psmc6 LYZL2 Phex Or52n5 Atg14 Sh2d1b1 Rimoc1 Bbs4 Pld6
Otor Gje1 OR4F29 Mmp27 Prdm14 Fabp2 Brd8 Gnat3 MIURF Btn2a2 OR5T2 Armcx4 Rlig1 Tmem71 Or2v2 Taar9 Olfm3 Ca14 Mageb2 Cpvl Slc12a6 Ccr9 Calu Lmtk3 Pex14
Tex29 Or5an1 Or2t1 Fam234b Trim10 Apod Mdm4 Nme7 ZNF25 OR2A1 Uba1 Myo18a Abt1 CES3 Tas2r139 Aatf Pde6c Rpl15 Brca2 Isl2 Pou2f3 Asap3 Pla2g12a Trim50 Slc6a20b
OR51T1 Msn Nxt2 Atp8b4 Actl7a Cd24a DEFB110 Cnot11 Ldoc1 Lrif1 St8sia3 Aanat Pcdhgb2 H2ab2 Apcs OR11L1 Scgb3a2 Cav3 Zswim8 Crb1 Spata17 Abca4 H3c13 Fabp3 Prdx5
Aadacl3 Tada2a Cylc1 Tmem219 Pp2d1 Riok1 Slc25a46 Hspbap1 OR7G1 RASA4B Tsen2 Rag2 Catsper2 Tmem207 Dusp21 H2ax Or6f1 Trim58 Plaat3 Ddx18 Rad18 GTF2H2C Xiap Atg4a Shcbp1l
Sh3bgrl Or52n2 Hspb6 Pdia6 Mettl16 Fnbp4 Nemp2 DEFB132 Tacr3 Reep4 VN1R5 LOC107987479 Kbtbd6 Ccni Fbf1 Spint4 Rnps1 Fxn Atp6v1h Znrf1 SULT1C4 Chrm4 Zdhhc20 Atp6v0d2 Coro6
Acaca Klk6 Rin3 Cenpc1 Dcaf8 Tdo2 Clrn3 Smyd4 Gemin5 Reck Cdk16 Vps36 Ddah1 Lrit2 Or52b2 Aldh3a1 Rsrc2 Or5m3 Hemk1 Or4d10 Trmt10c Zbtb17 Pon1 Dysf Pik3cg
Gcg Rpl23 Rrad Ugt2a1 Krr1 Copg2 Abcf3 Anxa13 Ramac Rmnd5b Cep128 Bin2 Lipi Dspp Plscr3 Or2l13 Dph1 Eif1ax Nodal Ffar4 Pnisr Pcdhb4 Cdk2ap1 Rabl2 Rnase9
Polr2k Ticrr Ufd1 Klk1 Tyw2 Lrguk Aen Ttf1 Baz2b Tex36 Etv1 Selenon Postn Pofut3 Slc39a12 Cercam Or6c2 Atp6v0d1 Rlf Mapt Bank1 Alg13 Tnfrsf11b Xpot Slc9a2
Wee1 Tmem212 Or4f15 Lmf1 Tmc1 Tmem183a Fars2 Uxt Hrnr Spag1 Ipo7 Nox3 Nudt1 Or52e2 Rap2b Nol7 Lyrm2 Pex7 Ece1 Spast Opalin Smim34 Mpv17 Arrdc3 Scn8a
Srsf10 Dscam Cnrip1 Clstn1 Cfhr1 Hspg2 Spop Selplg Tmem182 Gimap1 Adra1a Sat2 Mrps10 S100z Paf1 Pdzd9 Slc1a7 Capza1 Thg1l Zbtb12 Ddx39a Ell2 Sh3rf2 Drc12 Baat
OR8G3 Tac2 Mtmr14 Fgb Pigu Cep135 Dmd Alpk3 P4ha2 Atg101 Potefam1 Ldb2 Rtn2 Slc38a1 Trim7 Esr1 Ly6g5c Lcp2 Ginm1 Gk5 Or2y1 Slc25a31 Tpk1 OR4C46 Ucma
Plpp3 Ccdc184 Tnks2 Slc27a4 LY6S Hsd17b12 KIR2DL4 Gtpbp3 Or51b6 Ppp4r3c1 Smco4 Msrb2 Atp6v1e1 Or4b1 Stxbp4 Ikbkg Mboat4 Idh3a Shld3 Snx9 Acads Hsd3b1 Fam227a Rhobtb1 Tprg1
Ptpru OR7G3 Lce1m KHDC1L Ttll2 Rnf11 Jmjd1c Or5b12 Tbcb Izumo1r Gcnt3 Cfap107 Smc6 Rasgrf2 Lysmd3 Rnase1 Mastl Cd209a Fcmr Cox7b2 Mysm1 Hspe1 Kat6b Rab44 Or52r1
Rtkn2 Rnf223 Cdc7 Sytl2 Drc8 Acad10 Ephx4 Chmp1b Vdac2 Cdh15 Prepl Mettl5 SCGB2A1 Rdh8 Abcg2 Smarca4 Pmel Minpp1 Ankrd31 Secisbp2 Cep43 Prkag1 Lrrc51 Prr14 Rptor
ZNF780A Susd6 Nlrp4e Cnnm4 Arhgef6 Pigc Rab29 Nsmce1 Sema3e Arfgap1 CYP4F12 Mtap Pttg1 Brix1 Rnase4 A4gnt Plscr5 Cntf Sptlc3 Mmp13 Ptdss2 Cdc34 Csta1 Fpr1 Ptgs1
Agps Eno1 Mrpl50 Kcnk13 Nedd1 Add3 Ugt2a2 Spata31h1 Or3a1 Ola1 Tmco2 Sulf1 Commd2 Esco2 Rbmxl1 Ist1 Hemgn Dpep2nb Zfp422 Hacd4 PNMA6F Inpp5k Hdgf Zdhhc18 Mpz
Celf6 Trpv2 Cage1 Mta3 Fancl Marchf1 Cimip1 Rbfox3 RNF103-CHMP3 Zfyve1 Pdss1 Pcgf3 Vkorc1 Ift56 Dennd6a Slc2a5 Tmem60 OR4C45 Pcdhgb5 Shmt1 Hmgn5 Abcc2 Clasp1 Spaca1 Cnppd1
Ifnar2 Ccnb3 Ap1g2 Rbm4 Gp2 Yipf4 Il5ra Snn Gimd1 OR5H15 Abcc5 Ptpmt1 Tmem220 Ndst3 OR2A4 Zc3hc1 Scn1a Arih2 Dnajb11 Or2d2 Cdk5rap1 Myg1 GTF2IRD2B
